Organism: Rattus norvegicus
Source: Rat Genome Database disease ontology annotations
Evidence codes: ISO sequence orthology

Genes annotated directly (1):
- Gdf5 (growth differentiation factor 5): susceptibility, ISO PMID:18947434

Disease: developmental dysplasia of the hip 1
A developmental dysplasia of the hip that is characterized by a shallow hip socket and that has material basis in variation in the chromosomal region 13q22.
Identifier: DOID:0060931
Synonyms: DDH1
Parent terms: is a autosomal dominant disease; is a developmental dysplasia of the hip
